Organism: Caenorhabditis elegans
Source: WormBase phenotype annotations

Genes whose perturbation gives this phenotype (1):
- rde-4 (DRBM domain-containing protein): (allele) WBPaper00027057

Phenotype: X cluster small RNA expression variant
Animals exhibit variations from controls in the expression, biogenesis, processing, or stability of the small X-chromosome derived RNAs (X cluster) species of small RNA.
Identifier: WBPhenotype:0002149
Parent terms: is a RNA expression variant
